common variable immunodeficiency 13
Caenorhabditis elegans, Alliance of Genome Resources disease annotations

A common variable immunodeficiency that is characterized by recurrent bacterial infections, mainly affecting the respiratory tract, and associated with hypogammaglobulinemia and decreased numbers of B cells and that has material basis in heterozygous mutation in the IKZF1 gene on chromosome 7p12.

Identifier: DOID:0081155
Synonyms: CVID13; IKZF1-RELATED CONDITION; IKZF1-RELATED DISORDERS; PANCYTOPENIA DUE TO IKZF1 MUTATIONS
Parent terms: is a autosomal dominant disease; is a common variable immunodeficiency
Evidence codes: IEA electronic annotation

Associated genes (1):
- ztf-16 (Zinc finger protein ztf-16): implicated via orthology, IEA based on IKZF1 (Hsa)
